# miRNA metabolic process (GO:0010586)

Organism: Drosophila melanogaster
Source: FlyEnrichr library GO Biological Process GeneRIF Predicted zscore
Set type: genes predicted for the term from their co-expression with genes already linked to it

Genes (78):
- 2mit (2mit)
- ab (abrupt)
- Actn (alpha actinin)
- AGO1 (Argonaute-1)
- Alk (Anaplastic lymphoma kinase)
- Antp (Antennapedia)
- ari-1 (ariadne 1)
- Atg1 (Autophagy-related 1)
- Blimp-1 (Blimp-1)
- btl (breathless)
- CASK (CASK)
- CHES-1-like (Checkpoint suppressor 1-like)
- chn (charlatan)
- Cip4 (Cdc42-interacting protein 4)
- comm (commissureless)
- cpo (couch potato)
- Crtc (CREB-regulated transcription coactivator)
- Dad (Daughters against dpp)
- dally (division abnormally delayed)
- dlg1 (discs large 1)
- dnc (dunce)
- drl (derailed)
- EcR (Ecdysone receptor)
- eIF4EHP (eukaryotic translation initiation factor 4E homologous protein)
- Eip75B (Ecdysone-induced protein 75B)
- elav (embryonic lethal abnormal vision)
- elB (elbow B)
- ewg (erect wing)
- Fas3 (Fasciclin 3)
- fj (four-jointed)
- fz2 (frizzled 2)
- Galphao (G protein alpha subunit o)
- grn (grain)
- hh (hedgehog)
- hid (head involution defective)
- Hr3 (Hormone receptor 3)
- Hs3st-A (Heparan sulfate 3-O sulfotransferase-A)
- hth (homothorax)
- if (inflated)
- kn (knot)
- Lar (Leukocyte-antigen-related-like)
- Mef2 (Myocyte enhancer factor 2)
- mei-P26 (meiotic P26)
- mirr (mirror)
- Neto (Neuropilin and tolloid-like)
- nkd (naked cuticle)
- Nlg3 (Neuroligin 3)
- nmo (nemo)
- noc (no ocelli)
- Nrg (Neuroglian)
- Octalpha2R (alpha2-adrenergic-like octopamine receptor)
- ogre (optic ganglion reduced)
- Pdp1 (PAR-domain protein 1)
- pHCl-1 (pH-sensitive chloride channel 1)
- Pka-C1 (Protein kinase, cAMP-dependent, catalytic subunit 1)
- Plc21C (Phospholipase C at 21C)
- ps (pasilla)
- Ptp10D (Protein tyrosine phosphatase 10D)
- pum (pumilio)
- rg (rugose)
- RhoGAPp190 (Rho GTPase activating protein p190)
- rk (rickets)
- S (Star)
- S6kII (Ribosomal protein S6 kinase II)
- salm (spalt major)
- Sdc (Syndecan)
- Sema1a (Semaphorin 1a)
- Sema2b (Semaphorin 2b)
- side (sidestep)
- SPR (Sex peptide receptor)
- Sxl (Sex lethal)
- TBPH (TAR DNA-binding protein-43 homolog)
- Ten-a (Tenascin accessory)
- Tob (Transducer of ERBB2)
- Toll-6 (Toll-6)
- tow (target of wingless)
- trn (tartan)
- vvl (ventral veins lacking)
